Compound: PD216753
Species: Homo sapiens
Database: Probes & Drugs

Targets (6):
- AMPC: biochemical pActivity 4.8
- EPHX2 (epoxide hydrolase 2): biochemical pActivity 5.52
- NPC1 (NPC intracellular cholesterol transporter 1): biochemical pActivity 5.5
- PKM (pyruvate kinase M1/2): biochemical pActivity 4.7
- RAB9A (RAB9A, member RAS oncogene family): biochemical pActivity 5.5
- SMN1 (survival of motor neuron 1, telomeric): biochemical pActivity 4.7
